Organism: Rattus norvegicus
Source: Gene Ontology annotations
Aspect: biological process
Evidence codes: IEA electronic annotation; ISO sequence orthology

Genes annotated directly (3):
- Snca (synuclein alpha): involved in, IEA; ISO
- Snrnp70 (small nuclear ribonucleoprotein U1 subunit 70): involved in, IEA; ISO
- Ctsa (cathepsin A): involved in, IEA; ISO

GO term: negative regulation of chaperone-mediated autophagy
Any process that stops, prevents or reduces the frequency, rate or extent of chaperone-mediated autophagy.
Identifier: GO:1904715
Synonyms: down regulation of chaperone-mediated autophagy; down-regulation of chaperone-mediated autophagy; downregulation of chaperone-mediated autophagy
Parent terms: is a negative regulation of autophagy; is a negative regulation of protein catabolic process; is a regulation of chaperone-mediated autophagy
Regulates: negatively regulates chaperone-mediated autophagy
